# mmu-miR-542-5p

Organism: Mus musculus
Source: Enrichr library TargetScan microRNA 2017
Set type: predicted targets of a microRNA
Resource: http://www.targetscan.org/

Genes (577):
Ube2h, Sort1, Cngb1, Triml1, Tln2, Slc66a3, Rce1, Wnt9b, Smyd5, Plekha7, Gcsam, Tob2, Clasp1, Hdlbp, Pank1, Impa1, Ldlrad2, Atxn7l1, Zbtb4, Ahi1, Pcsk5, Atp4b, Zdhhc21, Slc25a23, POLR2J2,
Fbxl19, Aldh5a1, Ptpn21, Lgals4, Hat1, Rasgrf1, Knstrn, Vax1, C18ORF25, Ccdc60, Arpp19, Slc44a2, Cnst, Synpo2, C11ORF45, Hipk2, Tcf7l1, Begain, Tnni1, Lamp2, Dmrta2, Dpy19l3, Ffar3, Rcc2, Gata6,
Eif5a, Hoxc5, Rragd, Vta1, Igf2r, Os9, CXORF38, Cplx3, Adra1b, Lsamp, Paqr8, Bach1, Rbms2, Fcho2, Mbd4, Ssr2, Bsdc1, Eya4, Icosl, Sgcz, Vash2, Hhat, Lpgat1, Ptprz1, Tap1,
Tysnd1, Cacnb3, Phkg2, Retreg3, Kremen1, Vstm2l, Ap2a1, Ric8b, Elk4, Fhl3, Rap2b, Upk1a, Hoxb6, Gpr61, Adcy6, Capn1, Cacfd1, Gucy1b1, Bmpr2, Manf, Arid5a, Ldb2, Tfap2c, Kcnab2, Cdkn2b,
Irgq, Thg1l, Slco2a1, Clmn, Gprin1, Csrnp3, Phf21a, Sema4b, En2, Scn8a, Srsf12, Sh2d5, Slc1a2, Phc3, Zcchc14, Spock1, Lhfpl2, Sctr, Rfx1, Hepacam, Ube2n, Slc25a5, Kcnk5, Stx1b, Ksr2,
Mblac2, Ihh, Erbin, Ccdc85c, Kcnma1, Satb2, Wwc1, Pknox2, Myt1l, Npc1l1, Gpc6, Hic2, Caln1, Wdr5, Hvcn1, Barhl2, KAAG1, POLR2J3, Tars2, Wdr26, Kcnq1, Slc30a9, Camk2b, Cacna1i, St8sia2,
Lhx6, Mettl8, Frs2, Wdr55, Ptms, Ddx31, Bbs2, Rpp25, Vps36, Calb1, Myzap, C6ORF62, Map3k3, Zfp212, Pnoc, Fbxl18, Egln1, Nectin4, Ccdc86, Cdcp1, St3gal1, Acadm, Scrt1, Sema6a, Stxbp5l,
Jmy, Btn1a1, Igf1r, Ocm, Pdzd2, Scp2, Synpo, Mapre2, Nop58, Ptgfr, Wnt4, Grip1, Rab3gap1, Fut1, Pacsin1, Ankrd45, Ppp1r13b, Proc, Drd1, Slc16a6, Tmem268, Szrd1, Aff3, Asic1, D630045J12Rik,
Dpp9, Celf1, Nfam1, Wbp1l, Trim67, Nudt2, Myo9b, Jkamp, Papolb, Stard8, Atp2b2, Srek1ip1, Bend6, Dagla, Dlg1, Ralbp1, Myh9, Ccdc178, Fxyd3, Arx, Colq, Egr4, Cpm, Rprd1a, Auts2,
Abcb8, Pogk, Hs6st3, Pde4dip, Foxe3, Atp9a, Lhx2, Nhp2, Litaf, Sptbn4, Trip11, Trappc1, Prdx3, Atp6v1g2, Pacs2, Cpt1a, Dusp4, Cmpk2, Krt80, Aff2, Pbx2, Midn, Zfp775, Hif3a, Zfp771,
Alcam, Bcl2l11, Caskin1, Marveld1, Rnase12, Polr2m, Trappc10, Syt2, Senp1, Efnb2, Slc35d1, Unc93b1, Pdxp, Cipc, Xk, Amotl2, Cavin1, Mapk10, Myo1d, Nfe2l1, Tmem119, Szt2, Edaradd, Galnt16, Mrpl45,
Syt6, Dcaf5, Pdk3, Fkrp, Mgat1, Gas1, Gnb5, Tmem121b, Spock2, Dpysl5, Ibtk, Vps25, Gpsm3, Mab21l1, Plod1, Agpat3, Ltc4s, Trak1, Mnx1, Pear1, Usp7, Hand2, Arhgap27, Muc5b, Galnt2,
Atpaf1, Stag2, C22ORF24, Adcy7, Tff3, Abhd8, Ephb2, Ino80e, Rab3il1, Gpha2, Ache, Map1b, Trerf1, Syvn1, Tmem248, Dio2, Tal1, Gucd1, Atp10b, Nkx2-2, Sec14l1, Bend3, Abl1, Aacs, Grem1,
Grin2a, Ctsa, Csrnp1, Ptprb, Nab2, Ift74, Esr1, Clcnkb, Eps8, Castor1, Gmpr2, Rpl15, Mtss2, Anapc16, Aqp11, Ebf3, Dusp8, Hand1, Bcl2l2, Tmppe, Scube3, Gatad2b, Sh3bgrl, Pde1b, Mbd6,
Palld, Map4k2, Nudt16, Clu, Cacng3, Ttc14, Tecpr2, Spn, Ccdc6, Lrrc15, Zzz3, Rasgrp3, Tchp, Ccdc32, Ercc6, Gadl1, Ldlr, Foxi2, Fgfr3, Xpnpep1, Aqp2, Rcan1, Nras, Mycl, Akap13,
Mbnl3, Etnk1, Cecr2, Rnf26, Adprh, Stx6, Kcnk10, Fam222b, Sipa1l2, Bdkrb2, Sdk1, Celsr3, Gstm3, Tmcc2, Slc22a15, LRP5L, Nrxn1, Mkrn1, Lypla2, Bcat1, Itga3, C9ORF47, Insyn2b, Unc13a, Rbbp9,
Shisa9, Senp2, Tmem163, Spa17, Celf5, Tprg1, Ppfia4, Spryd3, Vash1, Eya1, Nfix, Rbmx, Mark1, Psmd13, Ammecr1l, Psmd5, Vps37d, Septin9, Cplx2, Plcb3, Rdh13, AQP10, Fzd5, ZNF862, Tm9sf4,
Samd4, Mreg, Clip1, Opalin, Atxn7, Nfatc4, Foxd2, Ier5, Synrg, Spata2l, Ntrk2, Tle5, Runx3, Rnf182, Dtx4, Zcchc24, Abca2, Adra2b, Phf2, Itpr2, Pitx3, Hpcal4, Zbtb7a, Epb41l3, Cds2,
Klk9, Anp32a, Dennd4c, Palm, Lss, Erc2, Dnajc5g, Chrm2, Gstcd, Tmem201, Prr12, Xirp1, Cd6, Dedd2, Fubp3, Dhcr24, Fezf1, Cacna1e, C20ORF27, Upk3bl, Chrna7, Ptprj, Osbpl9, Gna13, Sh3tc2,
C1galt1, Heg1, Slc6a6, Actr8, Crls1, KIAA0930, Mknk1, Men1, Zfp526, Tdrd1, C15ORF41, Pmepa1, Spag8, C1rl, Kcna3, OCM2, Aoc3, Scn4b, Fev, Pheta1, Pbrm1, Reep1, Hdac4, Gclm, Fbxo41,
Ajuba, Arc, Efnb3, Kdm2a, Csdc2, Il1r1, Cers6, Cbln4, Cldn16, Snx18, Tspan14, Kif21b, Smg7, Pou2f1, Sptb, Ptpru, Mcc, Faf2, Gigyf1, Ubap1, Abhd12, Aqp3, Aff1, Jcad, Cx3cr1,
C8ORF86, Frat1, Srprb, Numbl, Stmn1, Clybl, Zfp827, Grid1, Otp, Lgals8, Hoxc6, ZNF623, Aox1, Zfp106, Tbx5, Tmem237, Cst9, Hdac11, Otud7b, Rhbdf1, Grik3, Sost, Atf6b, Haao, Fam107a,
Cbx7, Fuz, Rab3a, Dst, Btbd6, Vamp1, Foxp4, Hoxa11, Cmip, Ubr3, Slc41a1, Lrtm2, Mul1, Mad2l1bp, Rai1, Cd109, Slc17a4, Krt17, Col2a1, Prlr, Srrm4, Slc27a4, Slc12a9, Lif, Afdn,
Evi2b, Git1
